Lehmannia marginata: curated Gene Ontology annotations
Source: UniProt-GOA
Evidence codes: EXP inferred from experiment; IDA direct assay; IEP expression pattern

cytoplasm (cellular component, GO:0005737)
- LAPS18 (18 kDa learning-associated protein of slug): located in, IDA PMID:11168596

extracellular region (cellular component, GO:0005576)
- LAPS18: located in, EXP PMID:11168596

learning or memory (biological process, GO:0007611)
- LAPS18: involved in, IEP PMID:11168596

long-term memory (biological process, GO:0007616)
- LAPS18: involved in, IEP PMID:11168596
